Organism: Drosophila melanogaster
Source: FlyBase phenotype annotations (phenotypic class, or the anatomical structure affected)

Genes whose perturbation gives this phenotype (1):
- fs(1)h (female sterile (1) homeotic): fs(1)h<1112> (somatic clone, third instar larval stage) PMID:25184680

Further genes annotated to more specific terms (4):
- shrb (shrub)
- ena (enabled)
- insc (inscuteable)
- Iswi (Imitation SWI)

Phenotype: larval multidendritic class II neuron
Larval dendritic arborizing neuron with relatively simple, long and sinuous dendrites that tend to branch symmetrically (Grueber et al., 2002). Higher order branches are generally only short stubs extending from the major trunks (Grueber et al., 2002).
Identifier: FBbt:00007273
Synonyms: class II da; class II dendritic arborising neuron; class II dendritic arborizing neuron; larval C2da
Parent terms: is a dendritic arborizing neuron; is a larval multidendritic neuron
Child terms with annotated genes: larval dorsal multidendritic neuron ddaB (2); larval ventral multidendritic neuron vdaA (2); larval ventral multidendritic neuron vdaC (1)
